Organism: Bos taurus
Source: Gene Ontology annotations
Aspect: biological process
Evidence codes: IEA electronic annotation

Genes annotated directly (3):
- ATF2 (activating transcription factor 2): involved in, IEA
- JUN (Jun proto-oncogene, AP-1 transcription factor subunit): involved in, IEA
- MAPK13 (mitogen-activated protein kinase 13): involved in, IEA

GO term: cellular response to anisomycin
Any process that results in a change in state or activity of a cell (in terms of movement, secretion, enzyme production, gene expression, etc.) as a result of an anisomycin stimulus.
Identifier: GO:0072740
Parent terms: is a response to anisomycin
